bulimia nervosa
Homo sapiens, Rat Genome Database disease ontology annotations

An eating disorder characterized by the restraining of food intake for a period of time followed by an over intake or binging period that results in feelings of guilt and low self-esteem.

Identifier: DOID:12129
Synonyms: BN; hyperorexia nervosa
Parent terms: is a eating disorder; is a Bulimia
Evidence codes: IAGP association of genotype and phenotype

Genes annotated directly (1):
- COMT (catechol-O-methyltransferase): susceptibility, IAGP PMID:21300128
